Organism: Macaca mulatta
Source: Gene Ontology annotations
Aspect: molecular function
Evidence codes: IEA electronic annotation

Genes annotated directly (2):
- APRT (adenine phosphoribosyltransferase): enables, IEA
- GALNS (galactosamine (N-acetyl)-6-sulfatase): enables, IEA

GO term: N-acetylgalactosamine-6-sulfatase activity
Catalysis of the hydrolysis of the 6-sulfate groups of the N-acetyl-D-galactosamine 6-sulfate units of chondroitin sulfate and of the D-galactose 6-sulfate units of keratan sulfate.
Identifier: GO:0043890
Synonyms: acetylgalactosamine 6-sulfatase activity; galactose-6-sulfate sulfatase activity; N-acetyl-D-galactosamine-6-sulfate 6-sulfohydrolase activity; N-acetylgalactosamine 6-sulfatase activity; N-acetylgalactosamine-6-sulfate sulfatase activity
Parent terms: is a sulfuric ester hydrolase activity
